GO term: Mis6-Sim4 complex
Species: Mus musculus
Database: Gene Ontology annotations
Description: A protein complex that forms part of the inner kinetochore, which is involved in the loading of the centromeric histone h3 variant CENP-A onto centromeres and in centromere specific heterochromatin formation. The complex contains about 12 proteins, of which two are known as Mis6 and Sim4 in S. pombe and CENP-I and CENP-H in human.
Identifier: GO:0031511
Synonyms: Mis6-Mal2-Sim4 centromere complex; Sim4 complex
Parent terms: is a protein-containing complex; part of inner kinetochore
Aspect: cellular component
Evidence codes: IBA biological aspect of ancestor

Genes annotated directly (1):
- Cenpo (centromere protein O): part of, IBA
